# ZNF419 (zinc finger protein 419)

Organism: Homo sapiens
Source: ChEA3 tissue library, innate immunity
Content: genes co-expressed with the factor in samples of this tissue

Co-expressed genes (300):
CCDC180, ZNF483, HUNK, PLCE1, FAM227A, CSPG4P12, GPR137C, PPIL6, RYR3, ZNF793, ZNF529, IFT22, NME7, ZNF471, LINC02210, PCDHA4, DISP2, ZNF329, ZNF470, RIC3, CCDC90B, C12orf76, TLCD5, PAAF1, SVOP,
ATP10B, BACH2, ZNF568, DNAJC18, SCAI, MBD5, XKR4, TCTN1, PCDHB16, ZNF320, RHOJ, ZSCAN30, ODF2L, ZNF549, ZNF738, ZNF785, ZNF8, RPGRIP1L, C3orf70, SSBP2, CDH7, SENP7, FAM161A, ZFP30, CNKSR2,
TCEANC2, CNTNAP3B, ZNF37BP, CDH8, TRMT9B, ZNF493, LARGE1, DNAH7, SLC29A4, GNAL, ZBTB20, DPPA4, S100PBP, AS3MT, ZNF667, MORN3, MACROD2, RPAIN, GTF2IRD2B, SYNE2, PTGR2, INTU, ZNF445, C1QTNF6, CSTPP1,
CEP89, LRRC49, ZNF605, STK33, ZNF714, SLC71A3P, PLEKHH2, SLC34A2, EFHC1, RIMKLA, GJC1, GTF2IRD2, UNC80, ZNF542P, DMD, STARD9, CTD-2554C21.2, CRB1, SLC7A14, TACC2, KCTD1, ZNF347, ORC4, CEP126, ORC2,
SPIRE2, ZNF154, CROCCP3, TLCD2, ZNF677, LRIG2, ZNF385D, FTO, TUT4, ZFP14, DNASE1, TMEM67, ZNF826P, RBMS3, CCDC40, TNRC6B, MIGA1, CACNA1A, RNFT2, SYTL2, CPT1C, GPR173, ZBTB8A, LRRTM4, CDKL5,
ZNF829, FGF13, MIXL1, ZNF544, USP54, PRDM5, SPAG16, PALMD, ZDHHC15, RAD52, ESRRG, SYT5, ACSBG1, PROM2, PRKCZ, GABRG3, ANKRD45, AGO3, TTPAL, GPALPP1, MPPED2, RILPL1, ZNF250, DYNC2LI1, GARNL3,
ZNF891, SGSM1, CCDC30, TMEM68, PCSK2, LLNLF-187D8.1, ZNF778, KIF27, ZNF253, TNFRSF19, RANBP17, MAP3K9, LCLAT1, EPB41L4A, E2F5, TUNAR, CA14, ABLIM1, DGKB, BTBD7P1, PTPN3, RTKN2, IFT81, TLCD3B, GPR83,
DDX25, C17orf75, CYB5R5, DDX50P1, OPRD1, UNC13C, IFT38, VLDLR, RUFY2, CHRNA7, NPHP1, FUT9, CWF19L2, PROX1, BRWD1, ACTR3B, RAB3B, RP1-283E3.4, MED28, RAPGEF4, GNB5, TSHZ2, AP3B2, LSAMP, MCF2L2,
LGI1, SAMD5, ZNF286A, CAV2, ZNF766, SLC2A11, PTCHD1, TMC7, GREB1, ZNF383, ALDH7A1, ZC3H6, WDR17, KIF6, KPNA5, TFDP2, CFAP221, EBF1, PLEKHA6, PDS5B, ZNF814, CFAP300, NOS1, TRPV3, DNAL1,
SLITRK5, WNT7B, KLHL7, ARMCX4, NEGR1, ARPP21, SLC19A4P, ZNF395, SULT1C4, ZNF264, ZNF774, DNMT3A, PM20D2, FSD1, CSMD2, CCDC158, TCTN2, FRA10AC1, LRRC74B, SCUBE2, SANBR, RFTN2, CFAP263, RP3-449O17.1, PACRGL,
PCDH11X, ELAPOR1, EML6, YIPF4, CELF4, MANSC1, MTRES1, RP11-111M22.2, C2orf81, HDIP1, MSI1, DCDC1, ZNF660, PHACTR3, SCN1A, RP11-722G7.1, RGS17, OPHN1, ARHGEF12, LRRC37BP1, SV2C, ZBTB8B, PLEKHG4B, TTLL7, GABBR2,
ZFPM2, LRAT, FBXL2, MICAL3, ZFP62, NCAM1, RO60, GHR, MORN1, CEP97, SETD4, GPRASP3, GABRB3, PRELID2, ZNF273, DNAH10OS, ZNF70, DENND2C, B3GALT1, PLIN5, AMN1, PIAS2, ARHGEF4, HECW1, RPS2P45
